# SP in inferolateral temporal cortex

Organism: Homo sapiens
Source: Harmonizome dataset Allen Brain Atlas Prenatal Human Brain Tissue Gene Expression Profiles
Set type: tissue
Association: gene-tissue associations by differential expression of gene across tissues
Measurement: gene expression by microarray

High expression (285):
PARVB, RPTOR, ST6GAL1, IDO2, HPS4, PLEKHH2, RPL13AP3, NUAK1, LRRC37B, PLAUR, DKK1, STAMBPL1, HSF2BP, SORCS1, DOCK9, SPOP, GSTA1, FLJ25758, TMEM171, MRPL40, PIEZO2, SLC18A1, CACNG3, FBXL17, MYO1E,
WNT7B, TMPRSS13, ADTRP, SLC4A1AP, PLCL2, NPTX1, STARD13, CDH3, NXPH3, HAS3, NPR3, ARMH4, LINC01140, ARL17A, CIDEA, RAP2A, FKBP5, ATP6V1B2, GRM3, MYH4, CLPSL2, ETV6, BICD1, TLE4, PLK2,
CD1D, BACE2, ATP2A3, RRN3P1, UVSSA, USP6NL, CDC42BPA, MKRN1, IARS1, NRSN1, TNNI3K, MEIOC, GRIK3, CPVL, SH2D4A, ASPRV1, SGMS1, ATXN10, NMT2, TP53I11, MLIP, COL28A1, OCA2, FBXW7, GPRIN3,
ELMOD3, PDZD2, GSTA5, ADRA2A, LOC647030, COX7A1, HOXB13, CST7, ATP2B2, ACBD6, YWHAH-AS1, PPP1R1B, KIAA1217, SIK1, POU6F2, LMO3, NLGN1, PIK3CB, CTNND2, TMEM178A, OSBPL6, DLC1, RYR3, OR1L6, ANKRD33B,
RAB11FIP4, RGS7, ITSN1, FGF18, CBS, LINC03040, ZDHHC22, BCAR3, LRCH1, FLJ43681, PLA2G7, FMN2, TBR1, CYP26A1, CLVS1, SYT6, OR11H1, LDAF1, GRM6, OSBPL10, NOTUM, AGTR1, SPRED2, STARD5, H2AJ,
PRINS, AFG3L2, ATXN3L, L2HGDH, MYH13, KLHL32, POU5F1, LAP3, SMIM43, GTF2A1, BAIAP2, MICAL2, ABCA2, MAP3K8, ADORA1, TSPAN1, CHTF8, GSTA2, DAP, APPL1, CPEB4, SMTN, PRICKLE2, KLHL1, MGLL,
ZNF534, LOC401052, HS3ST4, MAP3K21, DNAJC7, PCSK5, KL, NDRG1, GSTA3, DRD1, CPLX3, ANKS1B, PSD4, ITGA3, MRPS6, FRK, CES4A, MT4, MYH1, PRICKLE1, PHACTR3, SOWAHB, SIRT1, MARCHF3, ZNF776,
VXN, LINC00260, FCAR, ARG1, EID3, ZNF146, PSG11, NIN, B3GALT2, CCDC43, KRABD3, POLR2B, SLURP1, ZMYND8, ASPHD2, FAM81A, PROM1, ATRNL1, TTC1, HCRTR2, NGEF, KCTD12, USP2, NDUFAF6, BCL2,
KCNK1, DSCAML1, LOC100129291, HTR2B, MFAP3, AXIN2, CNTD1, FLJ45079, TSKU, MYH2, KCNF1, KCNA1, POLG2, EFCAB6, NCEH1, ANGPTL5, SEMA3E, MARCHF4, TEX2, MTMR3, DPP10, EPB41L4A, KMT5B, PDE8B, SPINK1,
GNAL, COQ8A, VAPB, CLINT1, CMTM8, AFTPH, KCNB2, CTCF, XYLT1, CCSAP, ACOT2, FAM181B, UNC13C, AKAP10, EPB41L4A-AS1, UBE2QL1, CRISPLD2, IL6, KBTBD7, SIRT4, CYTH1, HECW2, UBA5, CEP72, HRH2,
HARS2, FLJ13744, PP12613, ZNF23, PRDX3, LZTS1, OR4M1, LOC283588, LYRM1, FAP, RNF145, CXCL6, CTTNBP2, TMEM161B, PAPPA2, PLPPR1, HSPB9, SF3B2, FAM3C, ZNF75A, IGF2BP1, RPRML, SH3YL1, BICD2, ABRACL,
GOLPH3, TMEM192, LOC619427, RIPPLY2, GRIA3, GALR2, KLRD1, EPHA8, HIVEP2, IFIH1

Low expression (138):
- TTC8 (tetratricopeptide repeat domain 8)
- SPMIP4 (sperm microtubule inner protein 4)
- ICMT (isoprenylcysteine carboxyl methyltransferase)
- FAM149B1 (family with sequence similarity 149 member B1)
- SCLY (selenocysteine lyase)
- EPDR1 (ependymin related 1)
- BTN3A3 (butyrophilin subfamily 3 member A3)
- DPH3 (diphthamide biosynthesis 3)
- KLHL33 (kelch like family member 33)
- SEPHS1P4 (selenophosphate synthetase 1 pseudogene 4)
- PYGM (glycogen phosphorylase, muscle associated)
- CTAGE9 (CTAGE family member 9)
- APBB2 (amyloid beta precursor protein binding family B member 2)
- RSPH3 (radial spoke head 3)
- MAGEA12 (MAGE family member A12)
- GZF1 (GDNF inducible zinc finger protein 1)
- CTAGE1 (cutaneous T cell lymphoma-associated antigen 1)
- C1orf122 (chromosome 1 open reading frame 122)
- LDAH (lipid droplet associated hydrolase)
- SELP (selectin P)
- NUDT22 (nudix hydrolase 22)
- HDDC2 (HD domain containing 2)
- XKR6 (XK related 6)
- UBE2F (ubiquitin conjugating enzyme E2 F (putative))
- RELB (RELB proto-oncogene, NF-kB subunit)
- STEAP2 (STEAP2 metalloreductase)
- PRSS30P (serine protease 30, pseudogene)
- GPR108 (G protein-coupled receptor 108)
- NUDT17 (nudix hydrolase 17)
- TMEM41B (transmembrane protein 41B)
- VEGFB (vascular endothelial growth factor B)
- MAPK10 (mitogen-activated protein kinase 10)
- ZDHHC15 (zDHHC palmitoyltransferase 15)
- PRSS50 (serine protease 50)
- AP5S1 (adaptor related protein complex 5 subunit sigma 1)
- CFL2 (cofilin 2)
- EEF1A1P9 (eukaryotic translation elongation factor 1 alpha 1 pseudogene 9)
- NMUR2 (neuromedin U receptor 2)
- PIAS3 (protein inhibitor of activated STAT 3)
- PPIP5K2 (diphosphoinositol pentakisphosphate kinase 2)
- DNALI1 (dynein axonemal light intermediate chain 1)
- CYSTM1 (cysteine rich transmembrane module containing 1)
- SPRING1 (SREBF pathway regulator in golgi 1)
- AGPAT5 (1-acylglycerol-3-phosphate O-acyltransferase 5)
- KREMEN2 (kringle containing transmembrane protein 2)
- ALDH4A1 (aldehyde dehydrogenase 4 family member A1)
- P2RX6 (purinergic receptor P2X 6)
- HHAT (hedgehog acyltransferase)
- PCOTH (prostate and testis expressed opposite C1QTNF9B and MIPEP)
- TMEM165 (transmembrane protein 165)
- CIITA (class II major histocompatibility complex transactivator)
- KMT2D (lysine methyltransferase 2D)
- TAMM41 (TAM41 mitochondrial translocator assembly and maintenance homolog)
- SLC25A39 (solute carrier family 25 member 39)
- TSPAN11 (tetraspanin 11)
- RPLP1 (ribosomal protein lateral stalk subunit P1)
- MKKS (MKKS centrosomal shuttling protein)
- VWA3A (von Willebrand factor A domain containing 3A)
- OR2J2 (olfactory receptor family 2 subfamily J member 2)
- CORO6 (coronin 6)
- ZNF717 (zinc finger protein 717)
- SPRR2C (small proline rich protein 2C (pseudogene))
- SLC25A10 (solute carrier family 25 member 10)
- NTF3 (neurotrophin 3)
- RGS11 (regulator of G protein signaling 11)
- ADIRF (adipogenesis regulatory factor)
- ORAI3 (ORAI calcium release-activated calcium modulator 3)
- PLPP1 (phospholipid phosphatase 1)
- POLR1F (RNA polymerase I subunit F)
- MECR (mitochondrial trans-2-enoyl-CoA reductase)
- ZNF165 (zinc finger protein 165)
- CHURC1 (churchill domain containing 1)
- HLF (HLF transcription factor, PAR bZIP family member)
- OAZ3 (ornithine decarboxylase antizyme 3)
- LOC646890
- PHYH (phytanoyl-CoA 2-hydroxylase)
- EDEM2 (ER degradation enhancing alpha-mannosidase like protein 2)
- MSLN (mesothelin)
- RBP5 (retinol binding protein 5)
- EXPH5 (exophilin 5)
- CTAGE11P (CTAGE family member 11, pseudogene)
- HOXA11 (homeobox A11)
- CCNP (cyclin P)
- ZNF875 (zinc finger protein 875)
- TFB1M (transcription factor B1, mitochondrial)
- RBMS2 (RNA binding motif single stranded interacting protein 2)
- CRIPTO (cripto, EGF-CFC family member)
- OR6C65 (olfactory receptor family 6 subfamily C member 65)
- GALNT4 (polypeptide N-acetylgalactosaminyltransferase 4)
- FZD1 (frizzled class receptor 1)
- TSLIG1 (tRNA splicing ligase complex subunit 1)
- HMCN1 (hemicentin 1)
- EPHX2 (epoxide hydrolase 2)
- SLC25A13 (solute carrier family 25 member 13)
- PPP1R3C (protein phosphatase 1 regulatory subunit 3C)
- P2RY2 (purinergic receptor P2Y2)
- KLHL17 (kelch like family member 17)
- ENAH (ENAH actin regulator)
- AEN (apoptosis enhancing nuclease)
- MRPL47 (mitochondrial ribosomal protein L47)
- SMYD2 (SET and MYND domain containing 2)
- FAM53C (family with sequence similarity 53 member C)
- UBE3C (ubiquitin protein ligase E3C)
- OR51D1 (olfactory receptor family 51 subfamily D member 1)
- IL10 (interleukin 10)
- NMU (neuromedin U)
- OR7E91P (olfactory receptor family 7 subfamily E member 91 pseudogene)
- NABP2 (nucleic acid binding protein 2)
- APOLD1 (apolipoprotein L domain containing 1)
- HCFC2 (host cell factor C2)
- PNPT1 (polyribonucleotide nucleotidyltransferase 1)
- CISD2 (CDGSH iron sulfur domain 2)
- ACP7 (acid phosphatase 7, tartrate resistant (putative))
- TNMD (tenomodulin)
- CENPS (centromere protein S)
- AMHR2 (anti-Mullerian hormone receptor type 2)
- SPACDR (sperm acrosome developmental regulator)
- ZNF83 (zinc finger protein 83)
- NOTCH4 (notch receptor 4)
- ATP7B (ATPase copper transporting beta)
- KCTD16 (potassium channel tetramerization domain containing 16)
- UGDH (UDP-glucose 6-dehydrogenase)
- LENEP (lens epithelial protein)
- FAM86JP (family with sequence similarity 86 member J, pseudogene)
- MLH1 (mutL homolog 1)
- JHY (junctional cadherin complex regulator)
- DCUN1D1 (defective in cullin neddylation 1 domain containing 1)
- RIMOC1 (RAB7A interacting MON1-CCZ1 complex subunit 1)
- PDLIM4 (PDZ and LIM domain 4)
- GLIS3 (GLIS family zinc finger 3)
- TOM1 (target of myb1 membrane trafficking protein)
- REG1A (regenerating family member 1 alpha)
- KPLCE (KPRP N-terminal and LCE C-terminal like protein)
- APOM (apolipoprotein M)
- LOC100287852
- PRR5L (proline rich 5 like)
- TLR5 (toll like receptor 5)
- IL15 (interleukin 15)
